Gene list: Acute myeloid leukemia childhood
Species: Homo sapiens
Database: Enrichr library Rare Diseases AutoRIF Gene Lists
Set type: genes associated with a disease
Resource: https://amp.pharm.mssm.edu/geneshot/

Genes (107):
- ABCG2 (ATP binding cassette subfamily G member 2 (JR blood group))
- ABL1 (ABL proto-oncogene 1, non-receptor tyrosine kinase)
- AFF1 (ALF transcription elongation factor 1)
- AGA (aspartylglucosaminidase)
- AGL (amylo-alpha-1,6-glucosidase and 4-alpha-glucanotransferase)
- AHR (aryl hydrocarbon receptor)
- APC (APC regulator of Wnt signaling pathway)
- ARID5B (AT-rich interaction domain 5B)
- ATM (ATM serine/threonine kinase)
- BAALC (BAALC binder of MAP3K1 and KLF4)
- BAX (BCL2 associated X, apoptosis regulator)
- BCL2 (BCL2 apoptosis regulator)
- BCR (BCR activator of RhoGEF and GTPase)
- BIRC5 (baculoviral IAP repeat containing 5)
- CASP3 (caspase 3)
- CBFA2T3 (CBFA2/RUNX1 partner transcriptional co-repressor 3)
- CBFB (core-binding factor subunit beta)
- CBL (Cbl proto-oncogene)
- CD14 (CD14 molecule)
- CD19 (CD19 molecule)
- CD2 (CD2 molecule)
- CD22 (CD22 molecule)
- CD33 (CD33 molecule)
- CD34 (CD34 molecule)
- CD38 (CD38 molecule)
- CD4 (CD4 molecule)
- CD44 (CD44 molecule (IN blood group))
- CD5 (CD5 molecule)
- CD7 (CD7 molecule)
- CDA (cytidine deaminase)
- CDKN1A (cyclin dependent kinase inhibitor 1A)
- CDKN2A (cyclin dependent kinase inhibitor 2A)
- CEBPA (CCAAT enhancer binding protein alpha)
- CIC (capicua transcriptional repressor)
- CPO (carboxypeptidase O)
- CR1 (complement C3b/C4b receptor 1 (Knops blood group))
- CR2 (complement C3d receptor 2)
- CRP (C-reactive protein)
- CSF3R (colony stimulating factor 3 receptor)
- DNMT3A (DNA methyltransferase 3 alpha)
- EFS (embryonal Fyn-associated substrate)
- ELL (elongation factor for RNA polymerase II)
- ERAS (ES cell expressed Ras)
- ERG (ETS transcription factor ERG)
- ETV6 (ETS variant transcription factor 6)
- FLT3 (fms related receptor tyrosine kinase 3)
- FUS (FUS DNA/RNA binding protein)
- GAN (gigaxonin)
- GATA1 (GATA binding protein 1)
- GATA2 (GATA binding protein 2)
- GSTM1 (glutathione S-transferase mu 1)
- GSTP1 (glutathione S-transferase pi 1)
- GSTT1 (glutathione S-transferase theta 1)
- HLA-A (major histocompatibility complex, class I, A)
- HOXA9 (homeobox A9)
- HP (haptoglobin)
- IDH1 (isocitrate dehydrogenase (NADP(+)) 1)
- IDH2 (isocitrate dehydrogenase (NADP(+)) 2)
- IKZF1 (IKAROS family zinc finger 1)
- JAK2 (Janus kinase 2)
- KIT (KIT proto-oncogene, receptor tyrosine kinase)
- KMT2A (lysine methyltransferase 2A)
- KRAS (KRas proto-oncogene, GTPase)
- MAG (myelin associated glycoprotein)
- MEIS1 (Meis homeobox 1)
- MKI67 (marker of proliferation Ki-67)
- MLLT1 (MLLT1 super elongation complex subunit)
- MLLT10 (MLLT10 histone lysine methyltransferase DOT1L cofactor)
- MLLT3 (MLLT3 super elongation complex subunit)
- MNX1 (motor neuron and pancreas homeobox 1)
- MPO (myeloperoxidase)
- MTHFR (methylenetetrahydrofolate reductase)
- MTOR (mechanistic target of rapamycin kinase)
- MYB (MYB proto-oncogene, transcription factor)
- MYC (MYC proto-oncogene, bHLH transcription factor)
- MYH11 (myosin heavy chain 11)
- NF1 (neurofibromin 1)
- NOTCH1 (notch receptor 1)
- NPM1 (nucleophosmin 1)
- NQO1 (NAD(P)H quinone dehydrogenase 1)
- NRAS (NRAS proto-oncogene, GTPase)
- NSD1 (nuclear receptor binding SET domain protein 1)
- NUP98 (nucleoporin 98 and 96 precursor)
- PAM (peptidylglycine alpha-amidating monooxygenase)
- PAX5 (paired box 5)
- PBX1 (PBX homeobox 1)
- PCNA (proliferating cell nuclear antigen)
- PDGFRB (platelet derived growth factor receptor beta)
- PGP (phosphoglycolate phosphatase)
- PML (PML nuclear body scaffold)
- PRAME (PRAME nuclear receptor transcriptional regulator)
- PREB (prolactin regulatory element binding)
- PTPN11 (protein tyrosine phosphatase non-receptor type 11)
- RARA (retinoic acid receptor alpha)
- RHO (rhodopsin)
- RUNX1 (RUNX family transcription factor 1)
- RUNX1T1 (RUNX1 partner transcriptional co-repressor 1)
- SAMHD1 (SAM and HD domain containing deoxynucleoside triphosphate triphosphohydrolase 1)
- SCT (secretin)
- STAM (signal transducing adaptor molecule)
- TAL1 (TAL bHLH transcription factor 1, erythroid differentiation factor)
- TCF3 (transcription factor 3)
- TET2 (tet methylcytosine dioxygenase 2)
- TG (thyroglobulin)
- TOP2A (DNA topoisomerase II alpha)
- TP53 (tumor protein p53)
- WT1 (WT1 transcription factor)
